Organism: Canis lupus familiaris
Source: Gene Ontology annotations
Aspect: biological process
Evidence codes: IBA biological aspect of ancestor; IEA electronic annotation

Genes annotated directly (1):
- KIF4A (kinesin family member 4A): involved in, IEA

Genes annotated directly: involved in, IBA; IEA (4):
- KIF23 (kinesin family member 23)
- MAP10 (microtubule associated protein 10)
- PRC1 (protein regulator of cytokinesis 1)
- RACGAP1 (Rac GTPase activating protein 1)

GO term: mitotic spindle midzone assembly
The cell cycle process in which the aggregation, arrangement and bonding together of a set of components forms the spindle midzone.
Identifier: GO:0051256
Synonyms: mitotic spindle midzone biogenesis; mitotic spindle midzone biosynthesis; mitotic spindle midzone formation; spindle midzone assembly involved in mitosis; spindle midzone biogenesis involved in mitosis; spindle midzone formation involved in mitosis
Parent terms: is a spindle midzone assembly; is a mitotic cell cycle process; part of mitotic spindle elongation; part of mitotic spindle assembly
